DMRTB1 (DMRT like family B with proline rich C-terminal 1)
Homo sapiens, ChEA3 tissue library, all tissues

Content: genes co-expressed with the factor in samples of this tissue

Co-expressed genes (300):
EZHIP, TOPAZ1, DDX4, KPNA7, SPATA22, INCA1, TUBBP5, OOEP, H1-8, TUBB7P, BOD1, ACCSL, MAJIN, NLRP4, TUBB8P7, NLRP9, CCNB3, ACTL8, HSF2BP, NLRP13, TUBB8P4, CFAP58, EBLN1, GTF2A1L, BCL2L10,
PABPN1L, MKRN6P, GDF9, TECTA, NLRP11, RAD51AP2, HDGFL1, FIGLA, OR8G5, SLC25A31, TRIM77, ZCWPW1, ZNF840P, SYCP3, ZAR1L, ADAD1, WEE2, DPPA3, REC114, SYCP1, ZP4, KHDC3L, FAM220A, TUBB8, DPPA5,
MAEL, AC004381.6, SMC1B, ZAR1, SLC6A5, AURKC, FAM228A, CCDC73, FKBP6, RP3-454G6.2, TPRXL, TENT4A, C11orf40, DNMT1, MEIKIN, HNRNPA1P8, TUBB8B, NAA11, RBM46, SOHLH2, TUBB8P9, SUPT20HL2, SPO11, GEMIN5, STAG3,
SYCE1, DAZL, DPPA3P2, TEX19, PCP4L1, HENMT1, SH2D4A, HORMAD2, ABCC6P1, NCAPD2P1, DMRTC2, CTD-2200P10.1, CNBD1, CH507-42P11.2, RP1-253B10.1, PKD1L3, SAXO1, BTG4, GPHA2, OOSP2, RNF17, PAIP1, RIBC2, TDRD9, NLRP5,
ZC2HC1B, TP53TG3B, SPDYC, DCDC2, PARL, ZP2, MSRA, EIF4E1B, TUBB8P10, ZSWIM3, PROSER1, PHF8, RNF212B, SSMEM1, SYCP2, PCNA, PNLDC1, ASS1P11, TDRD10, ANKRD26P1, PTTG1, AC226119.4, HERC5, C18orf63, RIIAD1,
TCL1A, ARB2BP, OOSP1, GYG1, ZNF215, TUBB8P6, DCAF4L2, TEX13D, SLC38A8, ARMC2, FOXR1, CH507-216K13.1, CDK7, STK31, H1-1, IQUB, IL17B, ZNF541, TLE6, PDE8B, PADI6, ANKRD7, OTX2, MICAL2, RP11-723O4.6,
ZNF155, DEPDC7, RNF34, UNC13C, DLGAP5, GPR39, C5orf47, AC133551.1, SOX30, ZP1, ESCO2, TDRD6, IPO8, IWS1, PAGE2B, SLC5A11, TUBB8P11, USP2, CCDC27, RNF113B, C6orf52, FAM13A, BMP6, TUBB8P8, NANOS1,
PSMA8, KASH5, GNAT2, GNA14, PDE6C, SKOR1, GGACT, ALG1L15P, TNFSF12-TNFSF13, PDCD2L, PRR20C, MTMR3, BNC1, PHEX, NPM2, UBE2Q2, SPDL1, SOX15, TDRD1, LUZP4, AC010091.1, B3GNT2, BMP15, AURKA, TGM7,
TEX14, HIPK4, ZP3, C14orf39, SIN3A, SPDYA, GABRR3, BRDT, GRB7, OR8G3, DCAF4L1, LDHAL6B, YBX2, HORMAD1, MYO1H, OR6E1P, TRIM60, KCNK9, CHAF1A, RP11-529J17.3, TEX12, RP11-88I21.1, MAP7D2, EMX1, SVOPL,
MEIOB, RNF38, TP53TG3F, NLRP2, TP53TG3, HHLA2, CCDC15, HPSE2, ALOXE3, TAF4B, ENTHD1, EIF4ENIF1, RBBP7, TMEM252, MEIOSIN, NSMCE4A, HOXD1, SKP2, PRDM10, CFAP96, COX4I2, HPF1, BPGM, HERC6, PSMD10,
CENPU, PLEK2, ZSCAN5B, PAXIP1, FAM90A24, OXT, PIWIL3, PDCL3, SMKR1, SUGCT, ZPBP2, SHCBP1L, KAT14, NCAPH, CDRT15P14, HROB, RGS2, PRAMEF19, UBE2U, ANHX, CNNM2, DCDC2C, UHRF1, ZNF723, POLB,
PATL2, DDX39A, GOLGA2P8, RP3-468K18.7, KDM1B, ESRP1, DUXA, ALKBH5, SPMIP9, RP11-582E3.4, UNC93A, DDX10, PRAMEF18, PPRC1, C19orf67, NLRP8, UCMA, CNOT11, LIMA1, RBMX2, BUB1B, CTB-25J19.1, PRAMEF22, CLK3P2, OSBP
